# arabinan catabolic process

Organism: Aspergillus nidulans FGSC A4
Source: Gene Ontology annotations
Aspect: biological process
Evidence codes: IBA biological aspect of ancestor; IEA electronic annotation

The chemical reactions and pathways resulting in the breakdown of arabinan, a polysaccharide composed of arabinose residues.

Genes annotated directly (2):
- bxlB (protein bxlB): involved in, IBA
- xlnD (beta-xylosidase XylA): involved in, IBA

Genes annotated directly: involved in, IEA (7):
abnA abnC abfA abnB abfB abnD abfC

Identifier: GO:0031222
Synonyms: arabinan breakdown; arabinan catabolism; arabinan degradation
Parent terms: is a polysaccharide catabolic process; is a arabinan metabolic process
